Organism: Homo sapiens
Source: Rat Genome Database disease ontology annotations
Evidence codes: IAGP association of genotype and phenotype

Genes annotated directly (1):
- CCT3 (chaperonin containing TCP1 subunit 3): IAGP from ClinVar; IAGP from OMIM; IAGP from ClinVar PMID:25741868

Disease: NEURODEVELOPMENTAL DISORDER WITH SPEECH OR VISUAL IMPAIRMENT AND BRAIN HYPOMYELINATION
This disease is characterized by global developmental delay, impaired intellectual development with poor or absent speech, and variable abnormalities on brain imaging, including hypomyelination, cerebellar atrophy, and optic nerve atrophy.
Identifier: DOID:9009300
Synonyms: NEDSVH
Parent terms: is a Vision Disorders; is a Neurodevelopmental Disorders; is a Language Development Disorders
